Organism: Homo sapiens
Source: Rat Genome Database disease ontology annotations
Evidence codes: IAGP association of genotype and phenotype

Genes annotated directly (1):
- COL9A3 (collagen type IX alpha 3 chain): IAGP from ClinVar; IAGP from OMIM; IAGP from ClinVar PMID:24273071; 1 more

Disease: Stickler Syndrome, Type VI
A disease characterized by early-onset progressive hearing loss and progressive myopia, with variable manifestation of facial dysmorphism and skeletal anomalies. Caused by homozygous or compound heterozygous mutation in the COL9A3 gene on chromosome 20q13.
Identifier: DOID:9000819
Synonyms: STICKLER SYNDROME, TYPE 6; STL6
Parent terms: is a Stickler syndrome
